regulation of lysosome size
Rattus norvegicus, Gene Ontology annotations

Any process that modulates the size of a lysosome.

Identifier: GO:0062196
Parent terms: is a regulation of cellular component size
Aspect: biological process
Evidence codes: IMP mutant phenotype

Genes annotated directly (1):
- Kcnk6 (potassium two pore domain channel subfamily K member 6): involved in, IMP PMID:28381826
